Factor: Dpf3 (double PHD fingers 3)
Species: Mus musculus
Database: ChIP-Atlas target genes
Method: ChIP-seq peaks within 1 kb of the transcription start site, averaged over public experiments; at most 1,000 genes are listed

Genes ranked by mean peak score (1000):
Sfi1 Sspn Psmg2 Cep76 Rps29 Rpl21 Gm51573 Dux Zranb2 Hadhb Hadha Stam2 Vdac2 Hspa9 Phf14 Coxfa4 Mapkapk5 Taf9 Rad17 Ak6 Ube2i Stam H3f3c Nup85 Gm13276
Gtf3c4 Ddx31 Sart3 Iscu Polr3f Dzank1 Zfp268 Ipo13 Phkb Itfg1 Pcbp1 Caprin1 Eftud2 Dnaaf19 Gm13285 Scoc Lrr1 Dynlt2a2 Dynlt2a3 Ermardl2 Hjurp A730008H23Rik Ankle2 Dnaja2 Gm13275
Ubb Skp1 Vars1 D17H6S56E-5 Gm21190 Alad Gm13287 Anapc10 Abce1 Psmd12 Srd5a1 Nsun2 Mmaa Actr10 Adk Spata31e2 Srp54c Srp54b Myef2 Tbck Aimp1 Erdr1x Tsn Rps23 Gm13290
Gm13289 Vim Cox7a2l Elmod2 Pabpc1 Neto2 Asmt Stk3 Hspa1b Zbtb44 Vti1b 3110040M04Rik Eif2s3x Suds3 Dph6 4921524J17Rik Smarca5 Vps35 Orc6 Gadd45gip1 Siah1a Mios Speer4c1 Lsm6 Zfp661
Mrps5 Psmd1 Ap3m1 Bbs2 Dnaaf10 Pno1 Lyrm4 Fars2 Rab11fip2 Micu2 Homer1 Slc2a13 Efr3a Tusc1 Ei24 Utp14b Rabl2 Pitpnb Heatr3 Acsl3 Twf1 Stau2 Tcte3 Ermardl1 Fbxo4
Tbc1d9 Lonp2 Copg2 Pms1 Ormdl1 Fam3c Ugp2 Pdap1 Mfsd8 Bud31 Wdhd1 Socs4 Slc25a3 Ggct Phf20l1 Ttc8 Stk38l Rapgef6 H3c6 Eif3e Nup93 Zfp706 Cisd2 Tnpo1 Smc2
Megf9 Slc35b1 Dnajb1 Cep55 Ccnyl1 Klf1 Hdhd2 Tsga8 Nipsnap3b Gm9758 Gm15501 Ccser2 Rnf150 Ppp2r5a Noazfp Rnf146 Nsun6 Arl5b Npat Atm Pxmp4 Nr2c1 Ice1 Proser1 Nhlrc3
Ppm1d Jak2 Prdm5 Lyst Eml4 Dsel Cmpk1 Usp1 Cds2 Specc1 Rnf149 Aldoart2 Oma1 Acadl Rspo2 Arf4 Anapc7 Ufm1 Ddx39a Selenof Rps12 Hs2st1 Pura Msl1 Gm13272
Sowahc Septin10 Romo1 Nfs1 Tstd2 Ncbp1 Golga1 Cep78 Pdcd2 Nt5m Upf2 Rpgrip1l Kbtbd2 Fto Zfyve9 Setx Rpn1 Kbtbd3 Aasdhppt Nacc1 Spire1 Otud4 Gapvd1 Uxs1 Tet2
Amfr Smim10l1 Slc31a1 Mkln1 Fkbp15 Eloa Drc8 Wasl Vrk2 Setdb2 Rab5a Gm45935 Dnajc1 Cpe Cab39l Sap130 Pias1 Map3k4 Klhl9 Adss Rrm2b Osgin2 Cep192 Pja2 Nup153
Fnip1 Fam20b Ybx1 Prkaca Pdhx Apip Ppp1cb Phtf1 Pam Otulin Dnm1l Cep72 Supv3l1 Pbrm1 Gpr155 Ccdc71l Asxl2 Rad23a Naa35 Lrp11 Clcn3 Zhx1 Uhmk1 Lrp12 Lin7c
Fam162a Mix23 Atp6v1h AW549877 2310009B15Rik Zfp367 Zbed4 Zfp322a Traf6 Sco1 Drg1 Ddx17 Cntrl Capza2 Arfip1 Adprm Vhl Pcmtd1 Coprs Cct4 Amacr Uba6 Rb1cc1 Cutc Cox15
Ythdf3 Tgfbrap1 Taf5 Slc25a32 Rad23b N4bp1 Dcaf13 AI597479 Usp38 Thumpd3 Rnf170 Mob4 Hook3 Coq9 Ciapin1 Wdr53 Qser1 Mtdh Lsm1 Ireb2 Fbxo45 Bag4 Add1 Tmem165 Nufip1
Gxylt1 Gtpbp4 Gpalpp1 Ddhd2 Ddhd1 Trmt10a Rnf19a Nr4a2 Mttp Ccdc88a Atp1b3 Abi2 Abhd17b 1110059E24Rik Rpl35a Naf1 Iqcg Faf1 Dpp8 Snrpd1 Rmdn1 Psme4 Pi4kb Napepld Metap1
Manea Lacc1 Ccdc122 Arf6 Abhd18 Zfp996 Zcwpw2 Vcpkmt Umad1 Ska3 Rpa3 Rock2 Pdia4 Ogdh Nhlrc2 Mrpl57 Mdn1 Gatad1 Dclre1a Ccser1 Ccnh Azi2 Tmem60 Slc39a10 Phtf2
Pals1 Lcmt2 Vcf1 Mtnap1 Cpeb4 Mapda Lgr4 Ikbip Cpd BC048403 Apaf1 Zfp959 Zfand5 Ssh2 Spdya Slc18a1 Rap1a Laptm4b Kin Atp6v1b2 Atp5f1c Usp53 Sacm1l Rnaset2b Rnaset2a
Mcm6 Alyreffm8 Alyreffm7 Alyreffm6 Alyreffm5 Epb41l5 Ankrd40 Wac Tef Stxbp4 Senp5 Rbm14 Micu3 Ilkap Gm21992 Cox11 Zfp746 Tuft1 Tjp2 Slc25a40 Rnf14 Oaz1 Fam91a1 Dnaja1 Dbf4
Sfr1 Med11 Ctnna1 Arl15 Apc Akap10 Aftph Utp15 Trps1 Serbp1 Qrich1 Nadk2 Marchf11 Lifr Efhd2 Ankra2 Zw10 Zfp827 Tc2n Slc35a1 Sec61a2 Rnls Rnf38 Prkacb Pm20d2
Pdia3 Osbp Ola1 Rmp64 Mrps7 Mkrn1 Grik2 Ggnbp2 Gga3 Elac2 Chmp3 Catsper2 Btaf1 Abca5 Terf1 Ssu72 Slc5a6 Skp2 Marchf6 Lmbrd2 H2ax Dck Btbd9 Atraid Abcd3
Ube3c Trp53inp2 Tmem267 Naa20 Luc7l Hmgcr Spryd3 Slc30a9 Rwdd1 Oxr1 Insig2 Gipc1 Celf1 Vcl Rps27a Rabep1 Plcl1 Pcmt1 Lin9 Lats1 Larp4 Pabir1 Miso1 Clhc1 Avl9
Sanbr Tut7 Mllt10 Mgat1 Jcad Asph Ulk2 Rab1a Il15 Edem3 Taf3 Snx13 Sft2d3 Prelid3b Mpdz Hacd1 Trim24 Ppfibp1 Ints7 Gpt2 Dtl Cox5a Chd1l Bltp2 Tspyl5
Tpgs2 Snx3 Myl4 Cdc27 Ccdc91 AW554918 Znrf2 Zc3h15 Wwp1 Taf4b Suco Specc1l Rcbtb1 Pnisr Pcnx4 Nup42 Mthfd2l Mms22l Kif5b H2bc4 H2ac6 Gpr107 Ercc6l2 Eif3j2 Eif3j1
E2f5 Dars1 Cdk11b Samtor Arhgef5 Zfp638 Wdfy3 Rraga Rmnd5b Rbms1 Ppp2r3a Glt28d2 Gins3 Fmr1 Eprs1 Zfp617 Srr Smg6 Seh1l Nup50 Fbxo48 Ezh2 Ddx50 Zfp282 Sqle
Senp1 Prpf4b Pfkm Odf2l Nxt1 Msh3 Qtman Alyreffm9 Alyreffm4 Dip2b Dhfr Btbd1 Znfx1 Uqcrfs1 Uap1 Slc39a6 Sar1a Nudt16 Ints3 Gpam Elp2 Cpox Cops7a Zfp326 Slc35d1
Ptar1 Peli1 Pdss1 Lsm12 H2-K1 Erlin1 Entpd5 Cblb Bbof1 Asf1b Appl1 Zfp639 Xpo4 Trappc8 Smc6 Shld2 Ppp3cb Ostm1 Misp3 Saxo6 Matn2 Ipo5 Immt Gm13279 Gm13278
Glud1 Gen1 Fxr2 Dnajc25 Dap Cibar1 Bcas2 Asap1 Ank Zfp397 Pigm Fer Dtx4 Depdc7 Cers5 Cdc7 Vps37a Rnf103 Mast2 Map2k1 Ldlrad3 Gpat4 Glo1 Cnot7 Clptm1l
Calu Ankrd12 Actr2 Ywhaq Trpc1 Spryd7 Snrpe Mycbp Hp1bp3 Ebag9 Ankfy1 Anapc4 Znrf1 Yae1d1 Vmp1 Usp8 Tfb1m Tex10 Slf1 Rnf13 Rhobtb3 Puf60 Ptrh2 Pkp4 Ogfod1
Nudt21 Nsfl1c Nek1 Nbn Lypla1 Lancl2 Kbtbd6 Gbe1 Frg2f1 Foxj3 Ercc5 Dhx40 Dhx36 D3Ertd751e Copz1 Copb2 Chd8 Cfap20 Cep85l Cdc42se2 Ccdc148 Capn7 Arpp19 Agbl3 2300009A05Rik
2210408I21Rik Zfp964 Vps13a Tmem183a Smchd1 Sccpdh Rtcb Pdp1 Me2 Mapk8 Hmgxb4 Gpsm2 Fam171a1 Cyld Cpne3 Casc3 Bcl2l13 Zfp39 Washc4 Trpc4ap Tcea1 Synrg Sumo2 Serp1 Prkaa2
Nos1ap Med30 Med14 Mbnl1 Map3k7 Gtf2b Eif2a Cops3 Ccni Cc2d1a Ankhd1 Brme1 2010109A12Rik Ubxn8 Slc30a4 Rtf1 Prdx1 Htr7 Akap9 Ubqln1 Syk Rps27l Rbks Rabgap1 Psip1
Pacsin2 Nt5dc3 Lclat1 Kifap3 Golph3 Fbxw4 Fbxo30 Dlgap4 C9orf72 Babam2 Ubr3 Rbm26 Prkar1a Prkaa1 Peak1 Noxo1 Hmg20a Gfer Fbxo28 Epb41l2 Ascc1 Anapc16 Uimc1 Rsph3b Phf5a
Ndufb8 Mtbp Mrpl13 Hspe1 Hspd1 Fam13b Aco2 Zbtb35 Yes1 Wapl Tlk1 Ralgps2 Ncam2 Gatad2a Dennd6a Ddx24 Crlf3 Cntln Cnot1 Chrac1 Ccnl1 Api5 Bltp1 Zmym5 Smad5
Sgms2 Sf3b1 Serpinb6a Rps6ka5 Ripk1 Pard3b Nop14 Nedd1 Nck2 Mysm1 Mcph1 Malt1 Jpt2 Grk4 Got2 Bard1 Ypel2 Ykt6 Usp11 Ttll5 Trmt1l Swt1 Slc36a1 Ric1 Erg28
Bcas3 Azin1 9130401M01Rik Zfx Tusc3 Syt14 Srp54a Srfbp1 Spopl Slc35a3 Sgsm3 Sdha Rpgr Rnf216 Pum1 Ptpdc1 Papss1 Ociad1 Mtmr3 Mtmr2 Mthfd2 Mrps18c Mmadhc Med7 Mcm9
Lrrc42 Kif18a Ift25 Hsf2 Helq Guf1 Gmds Gm5165 Krtap9-20 Fam135a Dtna Dock7 Dguok Cnot6 Ccdc127 Ccdc112 Brap Acad10 Yrdc Ypel5 Tpm3 Togaram1 Tmpo Tmem64 Tdrd5
Sugp2 Rps17 Ndc80 Lrba Klhl28 Hdlbp Etv3 Epm2a Ctps1 Cox18 Cdk17 Bdnf Armc6 Adh5 1110065P20Rik Usp37 Tmem192 Tfb2m Strap Sgtb Nln Mia2 Large1 Ints8 Herpud2
Greb1l Golim4 Fbxo25 Ddx10 Cnst Cnot9 Cndp2 Atl3 Zfp3 Urgcp Bltp3b Thrap3 Thap1 Shprh Prkag2 Polr2f Lmln Klhl8 Klhdc2 Gabpb1 Fdft1 Ehd4 Diaph1 Csgalnact2 Braf
1700088E04Rik Zzef1 Ttc14 Stk25 Rnf187 Rnf111 Reck Mbd1 Irak1bp1 Hbp1 Gyg1 Fbxo5 Dgat1 Dcbld2 Cyb5d2 Crem Zfp644 Zfp346 Tmem243 Tmem106c Tmco1 Slc25a16 Shoc2 Rbl2 Rad21
Rab28 Nucleolin Nck1 Mat2b Lims1 Ktn1 Kctd18 Jmjd1c H2bc12 H2ac12 Fam110b Dse Bbip1 Atp11b Atad1 Ube2j1 Txnl1 Rpap2 Rnaseh2b Rbm33 Raph1 Nup205 Nol7 Mon2 Imp3
Igsf11 Glmn Fut8 Dop1b Cplane1 Cdk19 Ccny Calr Atp6v1c1 Zfp318 Vps29 Ublcp1 Tdrd7 Spindoc Smad9 Rc3h1 Rad9b Ppp1r13b Ndufv2 Naa16 Gstm5 Gpatch8 Eapp Cul1 Cdkn3
